Organism: Homo sapiens
Source: Human Phenotype Ontology gene annotations

Genes with this phenotype in their diseases (2):
- SLC25A13 (solute carrier family 25 member 13): Neonatal intrahepatic cholestasis due to citrin deficiency (ORPHA:247598, occasional)
- SLC7A7 (solute carrier family 7 member 7): Lysinuric protein intolerance (ORPHA:470, frequent)

Further genes annotated to more specific terms (3):
- PHGDH (phosphoglycerate dehydrogenase)
- PSAT1 (phosphoserine aminotransferase 1)
- PSPH (phosphoserine phosphatase)

Phenotype: Abnormal circulating serine concentration
Any deviation from the normal concentration of serine in the blood circulation.
Identifier: HP:0012278
Synonyms: Abnormal serine level
Parent terms: is a Abnormal circulating serine family amino acid concentration
Child terms with annotated genes: Hyposerinemia (3)
